COASY
Homo sapiens, Harmonizome dataset Pathway Commons Protein-Protein Interactions

CoA synthase. Coenzyme A (CoA) functions as a carrier of acetyl and acyl groups in cells and thus plays an important role in numerous synthetic and degradative metabolic pathways in all organisms. In eukaryotes, CoA and its derivatives are also involved in membrane trafficking and signal transduction. This gene encodes the bifunctional protein coenzyme A synthase (CoAsy) which carries out the last two steps in the biosynthesis of CoA from pantothenic acid (vitamin B5). The phosphopantetheine adenylyltransferase domain of this bifunctional protein catalyzes the conversion of 4'-phosphopantetheine into dephospho-coenzyme A (dpCoA) while its dephospho-CoA kinase domain completes the final step by phosphorylating dpCoA to form CoA. Mutations in this gene are associated with neurodegeneration with brain iron accumulation (NBIA). Alternative splicing results in multiple isoforms. [provided by RefSeq, Apr 2014] (NCBI Entrez Gene Database, 80347)

Link: http://www.ncbi.nlm.nih.gov/gene/80347
Set type: interacting protein
Association: protein-protein associations from low-throughput or high-throughput protein-protein interaction data
Measurement: association by data aggregation

Genes (740):
ATP5ME, DRG1, VDAC2, TMPO, ANXA1, CCT4, PCMT1, RAN, NSUN2, SCP2, HBA2, KRT1, DDX1, MRPL19, KRT20, LSM3, TTC9C, STOM, FUBP1, ELAVL1, CIRBP, EXOC4, PDXK, PRKDC, PCBP1,
BUB3, UBAP2L, PLEC, PSME3, TIA1, BAG3, H4C6, MYO1F, PNP, SNX2, XPO1, COPB1, GSTK1, RPS13, RPL36, CLIC1, PSMC5, GFUS, IGHG1, RAB5C, RPS21, XPO5, SMARCA4, PFKL, RPA1,
AP2B1, RPS6, VCL, PLEK2, RPS3A, RPL5, VASP, LASP1, HSPB1, SRI, BAG6, SPTAN1, GPN1, IPO4, FASN, TPR, RPS9, STAT3, SEC31A, MYO1C, TCERG1, PPIH, STARD10, TRAP1, ARPC4,
SLC2A1, CAPZA1, HBZ, PTER, CASP3, CFL1, CSNK2B, PCNA, FNTB, YWHAB, COPG2, G3BP1, ELMO1, WDR11, PSMD2, PABPC4, ATP5F1C, NUDT21, COPS6, LGALS1, ZW10, DCTN2, HNRNPH3, HNRNPL, LMNA,
HBG1, CCT8, SFPQ, NAPA, LONP1, SNRPD2, HSPE1, SEPTIN7, HIP1, TPM3, CRKL, EBNA1BP2, SNU13, FUBP3, NAT10, DNM2, MYO6, PUM1, RPN1, TIAL1, CAPRIN1, TOMM34, DECR1, ESYT1, MACF1,
ACTG1, ASNS, LARP1, ACSL4, TFRC, MAPK8, PRRC2C, SRP14, CDK1, GPA33, S100A8, RPS14, SYK, GOLGA7, SRM, SEC61B, SNRNP70, UBA1, RPL6, EEF1D, PCBP2, FERMT3, ARFGEF2, UTP18, EEF1E1,
CAPN1, PLIN3, PSMB2, RPL35, NAA38, PSMA6, CTSD, ITGA5, EIF4H, RAB10, DDX17, KPNB1, RAVER1, PSMA4, CD2AP, H3-4, CD9, OSBP, PPT1, COPS4, AGFG1, DAZAP1, ARHGAP1, PRMT5, EIF4A1,
DDX21, CHD4, STAT1, HNRNPAB, RAB35, GLRX3, IST1, RPS6KB2, YWHAG, ASAH1, H1-10, RPS8, COPA, CNBP, NADSYN1, KRT16, MACROH2A1, PFKFB2, UBL5, YWHAE, SLIRP, COPS3, GDI1, PPP1CA, TUBB4B,
PI4KA, PYGB, TLN1, ACTR3, COPS2, FUS, MYH10, ECPAS, RAP1B, ANXA2, SCAP, MYH9, MCM6, PCM1, RPS18, DDX3X, RAB11A, SERPINB6, RARS1, ATP5PO, ALDOA, MCM3, PFN1, RPS15A, HK2,
FLNA, PPP1CC, PRDX2, RPL14, INPPL1, PDIA3, COG6, PSMD9, SRSF6, PRPF8, CBL, RPL12, PPIB, ACAT1, TTC39B, RPL18A, RPS19, DIAPH1, RAB7A, CACYBP, SRP68, PPP1CB, QKI, G6PD, LYPLA1,
HSPA5, AK2, STMN1, TAGLN2, GRB2, ITGB1, YARS1, PSMB1, RPL18, GP1BB, PRPF3, SNRPF, ITSN2, GNB1L, SEPTIN9, GANAB, ESD, LDHB, EFHD2, CYFIP1, ARHGDIB, LARS1, NACA, EIF3E, PMVK,
HBG2, UBXN1, CHCHD3, PKM, SGTA, DIMT1, IARS1, APOE, TFAM, CLTA, RPL10, RACK1, PGAM5, HBE1, ARCN1, ACTR2, HSPA1B, RPL8, ACTA2, PPME1, YWHAZ, GMPS, GCN1, DYNC1H1, CCT5,
SMG1, SET, HSPA9, HNRNPH1, GLMN, APRT, CCDC22, MDH2, SND1, MYO1B, COPS5, ATP6V1B2, ALDH18A1, EIF3L, RALY, GSTP1, ACACA, CLTC, PLCD3, CES2, UCK2, RPL11, CBS, RSU1, CAPZA2,
AP3S1, KIDINS220, ERLIN1, MYL12B, TOP2A, GAPDH, YES1, AP1B1, GALK1, PRMT1, CAPG, RAC1, PHB1, NCKAP1, RPL7A, PLS1, HNF4A, TUBB, RPL38, SERBP1, PHF5A, PFDN2, RPL23, PSMA7, NUP214,
NUDC, RPL32, RANBP1, RPS3, AP2M1, DNAJC7, RPS23, EPB41L2, CBX3, DTYMK, TYMS, U2AF2, ANXA7, TBC1D15, TALDO1, DHX15, MYL6B, FBL, RPS11, ACSM3, EIF3A, PSMA1, COPB2, CAPNS1, AIMP2,
WDR36, DDOST, MRPL43, RPL26, IGF2BP1, EPRS1, NQO1, PES1, EEF1B2, CUL2, PTGES3, SNRPA1, NDUFS3, SYNCRIP, SUPT16H, ALYREF, KRT2, UBC, IQGAP3, DNAAF5, SAR1B, VSNL1, BOLA2, CCT7, PTPN23,
ARRB1, TUBB6, HNRNPF, VAC14, SRP72, FLNC, PFKM, MCM5, KRT10, NPM1, RPL22, PYCR1, MX1, NAA15, HUWE1, SCRIB, ANP32B, EIF3C, HNRNPR, COPS7B, RPL30, RPS26, KNTC1, VAMP8, MYH14,
COPS8, SNRPD1, RPL19, VIM, RPS5, MTHFD1, IQGAP2, UBE2M, PIP4K2C, TOP1, NUP210, KRT18, DSTN, NOP56, RPL7, BZW2, ETF1, RAC2, ATAD3A, GTF2B, SF3B3, PABPC1, PSMC6, MBNL1, RPL31,
VCP, VPS35, RFC4, EPS15L1, PSMB6, SDHA, COPG1, ACO2, EIF4G1, RBM14, YTHDF2, RPS16, LTN1, MCM2, BYSL, ENO2, MAPK3, VCAM1, CSE1L, ABCE1, SEC23A, MRTO4, IPO5, RPS27, HIP1R,
DBN1, EIF4A3, PAICS, MAPRE1, H1-4, COG4, TP53I3, IQGAP1, LYPLA2, HNRNPA2B1, GNE, MEMO1, TPT1, NAP1L1, XRCC6, PTBP1, COPZ1, HADHA, IGF2BP2, COG1, KRT8, EIF3B, PSMA5, NTPCR, ACTB,
KLC4, MROH1, PRKCA, HSPD1, QARS, RPS4X, KPNA2, KHSRP, TNPO1, CCT6A, FARSB, PDCD10, EIF3K, HP1BP3, HNRNPK, ENO1, IMMT, COPS7A, ADAMTSL4, MAPK1, SDCBP, NONO, CAPZB, STAT5B, AIMP1,
RPS28, MYO1E, MDN1, NEDD4, MACROD1, PSMD13, MYL4, ANKRD17, HSD17B10, HNRNPC, DDX5, SMARCA5, UBE2O, TKFC, TRIM28, RCC2, PHB2, PICALM, RAB11B, STIP1, RPS2, MAP4, NUP155, EDC4, NDUFA2,
VDAC1, FANCI, ACP1, SNRNP200, C11orf58, EFTUD2, HMGA1, EHD1, SRSF1, MYH11, RPL15, HEATR1, ATP6V1H, NUP93, LGALS4, RPS10, CCAR1, PDCD6, HNRNPM, CLTCL1, MARS1, XRCC5, PPA1, CSNK1A1, GNAI3,
STRN3, ITGA4, CAD, ACSS2, EIF4G2, OLA1, ATP5F1B, CHMP4B, AKR7A2, VTA1, PHGDH, MSN, CAND1, NDUFS1, HMGB1, RPS25, PIK3R2, BZW1, MRPS23, YBX1, DDX39B, PARP1, CCT3, ZYX, RAB5B,
H1-5, EIF4E, ANPEP, STON2, RPLP0, DNMT1, RPS20, S100A7, TUFM, XPO7, MATR3, PRDX1, PRDX3, SERPINB1, TXN, TARS1, ACTC1, HSP90AB1, TCP1, CUL4A, KRT9, PLA2G4A, HMGB2, DARS1, BLVRB,
FIG4, MVB12A, MAP7, PDCD6IP, CNOT1, UBQLN1, ARL2, LDHA, PSMA3, KRT6A, IGF2R, MYO18A, CPSF7, PTPN11, KIF2C, PDHA1, HSPA8, CTSH, RPS6KB1, EMD, PFKP, ARF1, XPOT, SNX3, RPL27A,
ANXA11, ARF5, KIF5B, UNC45A, HSP90AA1, ILF3, HNRNPA3, EEF2, MCM4, HNRNPA1, SF1, RPL28, EIF2S1, RSL1D1, DDX18, RPL10A, MIF, BPNT1, OXSR1, HNRNPA0, PPID, ANKHD1, ACTN1, RBM4, SPTBN1,
EZR, PPIA, RPL4, LRPPRC, CUL3, ST13P4, FANCD2, SDHB, DHX30, NUP205, PSMD12, TTLL12, KRT19, HNRNPU, DDX42, GART, PSMD11, RPL13, EIF3D, EIF3I, IPO7, PRPS2, SLC25A5, MYL6, UPF1,
APP, SRSF9, MCM7, NUCLEOLIN, SEC24C, RPL23A, FKBP4, PRDX6, SART3, ATXN2L, AP2S1, LRRC59, CHMP2A, RPSA, CCT2, AGR2, FSCN1, H2BC13, RBMX, MYBBP1A, PAFAH1B3, MINPP1, LAP3, SSRP1, MTREX,
SRP9, SEPTIN2, PPIL1, TARDBP, VARS1, RPL17, RBM3, HNRNPDL, FLNB, LMNB1, PIN1, BABAM2, DHX16, HNRNPD, PPP2R1A
